Organism: Canis lupus familiaris
Source: Gene Ontology annotations
Aspect: biological process
Evidence codes: IEA electronic annotation

Genes annotated directly: involved in, IEA (6):
ADGRG1, LRP2, PLXNA4, PROX1, SALL1, SHH

Further genes annotated to more specific terms (280):
PDGFRB, NFIB, TCF21, ITGA2B, CLDN18, HOXA7, EGR3, APOLD1, COBL, EHD4, LOC609557, NPHP3, SLIT2, CLMP, GPLD1, LOC489516, NOTCH2, NRP1, FOXN1, TIE1, EPHB1, DVL1, PRICKLE1, RARRES2, HES5,
WFDC2, GREM1, DACT1, MMRN2, EGF, COL4A1, MINAR2, ITGAV, LUZP1, POU3F3, THBS1, ADGRA2, LHX1, SOX9, OSR1, HEY2, CCM2L, EPHB3, EFNB2, PKD2, ATP6AP2, EIF2AK3, DSP, CXCL8, NRCAM,
PGF, CDX2, A0A8I3RV69, KDR, PDGFRA, TMEM201, YAP1, ID2, WNK4, KIT, MED1, GDF2, PAX8, CBFA2T2, FLT1, AMOT, ATOH8, RNF213, HOXA3, SRF, MEIS1, TBX20, SMAD6, PERCC1, STRA6,
TNF, ADIPOR2, SIX2, PRCP, BMPER, HAS2, SMAD5, FGF10, PKNOX1, TMEM107, AGR2, GRHL3, PDGFA, GATA2, GNAI2, PKHD1, EDN1, SOX4, CALB1, MESP1, CTSH, EFEMP2, NDNF, CHRD, SEMA3E,
IRX3, CUL7, FLT4, NAXE, RECK, LOC111093726, LOX, LEP, BMPR1A, NPR2, FOXH1, LAMA1, IHH, PDCL3, CCDC40, FOXB1, JMJD6, EDNRB, CCM2, SMAD7, CD34, ANGPTL3, SOX17, HEY1, THY1,
SEMA4C, ROBO4, DNAAF19, HOXB13, JAM3, EPHA2, ADTRP, CTNNB1, RCN3, BCL10, KIF26B, DVL2, RAMP1, EPHB2, TRIM71, PLXND1, MYLK, MYH9, SYK, ANGPT1, ACKR3, BCAM, SFRP2, TBX2, TGFB1,
ACVR1, GLMN, RASIP1, CDH13, PHACTR4, SMO, RHOB, HPSE, LRP5, GPC3, NPPC, JAG1, CDH5, GDNF, MICALL1, C1GALT1, S1PR1, RASA1, PERP, CHD8, ARL13B, SOX18, NKX2-6, RALA, VASP,
SFRP5, EDNRA, ITGA5, NRP2, GATA4, NRARP, TGFBR2, VEGFC, EPAS1, AQP2, RAMP2, WNT11, DLL4, LOC609612, PAXIP1, BMP7, FBN1, SFRP1, CALCRL, LOC100856339, ESM1, SCG2, MCAM, CALD1, ENG,
KCNQ1, MTHFD1L, BAG6, PTK2B, AMOTL2, ASB2, BMP4, EPHB4, GRHL2, WT1, ERRFI1, NUCLEOLIN, SEMA3C, HOXA1, LOC111092907, PKDCC, FOXE1, FOXF1, PACSIN2, ADM2, MET, FZD4, E2F7, SOX11, CD93,
HS3ST3A1, EGFL7, LGR4, MIA3, NIPBL, ITGA3, CER1, SERPINF2, ANGPT2, GATA3, PCSK5, CITED2, CRLF1, A0A8I3RUT4, ACVRL1, PODXL, DACT2, MKS1, SDCCAG8, TBX4, CELSR1, ITGB1BP1, VEGFB, MARCKS, COL18A1,
SAT1, CRIPTO, NOG, PTPRB, FGF1, ING2, CDX4, AQP1, ITGB8, TEK, AMOTL1, DAB2IP, TFAP2B, SLC31A1, VEGFA, FOXJ1, GJA5, E2F8, HEYL, TGFB2, NOTCH1, TGFBI, SERPINE1, CDX1, PDPN,
SPRED1, LEPR, DNAAF1, VEGFD, BMPR2

GO term: tube development
The process whose specific outcome is the progression of a tube over time, from its initial formation to a mature structure. Epithelial and endothelial tubes transport gases, liquids and cells from one site to another and form the basic structure of many organs and tissues including lung and trachea, kidney, the mammary gland, the vascular system and the gastrointestinal and urinary-genital tracts.
Identifier: GO:0035295
Parent terms: is a anatomical structure development; part of multicellular organism development
Child terms with annotated genes: neural tube development (28); respiratory tube development (26); embryonic heart tube development (28); tube morphogenesis (231); metanephric part of ureteric bud development (3); digestive tract development (41); oviduct development (1); semicircular canal development (1); paramesonephric duct development (2); renal tubule development (30); otic vesicle development (1); proximal convoluted tubule segment 2 development (1); collecting duct development (6); mesonephric tubule development (26); metanephric tubule development (9); nephric duct development (6); ureter development (5); seminiferous tubule development (1)
